# generation of neurons (GO:0048699)

Organism: Danio rerio
Source: FishEnrichr library GO Biological Process 2018
Set type: genes annotated to a Gene Ontology biological process

Genes (51):
ackr3b, atp2b2, casp3a, casp3b, cdh1, cdh2, cdk5, cntn2, crx, ctdsp2, ctnnd2b, cxcl12a, cxcl12b, draxina, fgf8a, gas7a, gli2a, hdac1, helt, hgfa, hgfb, LOC103910042, med12, notch1a, pnx,
rb1, scrib, sdccag8, shha, shhb, slc16a2, smarca4a, sox2, sox3, tcf7l1a, tcf7l1b, wnt1, wnt16, wnt2, wnt2ba, wnt2bb, wnt3, wnt3a, wnt7aa, wnt7ba, wnt8a, wnt8b, wnt9a, wnt9b, zbtb16a,
zfyve9a
